Jensen TISSUES
Organism: Homo sapiens
Source: Enrichr
Each entry lists genes or proteins expressed in a tissue or cell type.

SEMA5A, NOP2, TRPV6, CTNND2, UBE2QL1, EXOSC1 (Criduchat)
PHF20, PAGE1, PRICKLE1, WRNIP1, RCCD1 (Cuboid_bone)
BBS2, WDR4, NAA15, ATP5PF, BICD1, ELAVL2, MAPRE3 (Cystocyte)
SPTLC2, CD8A, SCGB2A2, GZMA, PASD1 (Cytotoxic_T-lymphocyte_cell_line)
TCTN1, MSI1, HSA-MIR-323A-3P, TUBG2, HSA-MIR-520G-3P, GPR137 (DAOY_cell)
AR, FOLH1, GRP, KLK3, CORIN (DU-145_cell)
TMEM132D, NAT8, TRDMT1, PTGR1, REV3L, RGMB, NDC80 (Daphnid)
OSBP, MBD2, AK2, ITPA, PRR16, RNASEH2A, DEDD (Dede)
EGFL6, BCL2L10, UPK2, TRPM8, AASDHPPT, RPS24 (Detrusor)
AIMP1, STIL, CEMP1, HACD1, NCK2 (Df)
MLIP, PLVAP, PACERR, XYLT1, MYCBP2, TLX1NB, FREM1, FGFRL1 (Diaphragm)
SCGB1D1, CD8B, RFXAP, LMO3, CADM1, MALT1 (Diffuse_large_B-cell_lymphoma_cell)
RAB3C, GABARAPL2, GABARAPL1, MTERF1, PGP, GZMH, SPINK1, WARS2 (Digestive_cell)
LMO2, ADM5, MTMR9, UQCRC1, SOX7, B4DKV0, PHOX2B (Dorsal_aorta)
RMND5A, WDR81, PLEKHM3, GPR87, SNORD76, USH2A, OASL, CMPK1 (Duckembryo)
CELA3B, CBLIF, CEL, CELA1, CCK, TMPRSS15, PNLIP (Duodenal_juice)
SLC44A5, PSMA5, PSMA2, DKFZP686D09174, CORO1A (EBV-B_cell)
FOXQ1, PRNA, EMP1, PTRH2, SIK1 (EC-9706_cell)
TIGAR, PEX7, PEX3, PEX2, DACT1 (EHEB_cell)
RTL9, POFUT2, SLC35H1, LDOC1, RTL5, RTL3, RTL4 (Ectoplacental_cone)
TMEM158, BEX3, EN1, HPR, WLS, ANKS1A, DELE1 (Eiii)
RNF135, TMEM115, MSH5, KLK3, CYS1, SEC62, CFTR (Ejaculatory_duct)
RRM2, KAT2A, ALPP, BRF1, UBAP1, MUL1, 28S (Elytron)
AGPS, PON3, PON2, DCXR, NT5M, RBM6 (Embryogenic_cell_line)
FOXR2, FOXR1, RBM26, PHLDB1, DHX38, RIC1, MED7 (Embryonic_germ_cell)
RMP64, NEUROD4, TLE1, DCX, CEP63, TSNARE1, ATF5, NUMB (Embryonic_neural_stem_cell)
CRP, TBC1D2, BRSK2, ATP6V1D, LIN37, PLAT, MUCL1, LIN52 (Empyema_fluid)
RAB2A, ACP1, BDP1, SYNE2, GBGT1, GTF3C1 (Encysting_cell)
IRX1, IRX5, RLF, PVR, PTH1R, TET1, TERF2, ENHO (Endocardium)
GOT1L1, TRS-AGA2, MAT2A, MT-TG, TNS3 (Endocarp)
DEFA5, NYNRIN, CSH1, ERCC8, MUC5AC, MUC4 (Endocervix)
ZSWIM2, L3MBTL1, ATPSCKMT, COPS3, VPS13B, RBMS2, FBXO11, UPB1 (Endodermis)
CYP27A1, RCVRN, CYP24A1, LAMC1, HSA-MIR-191-5P (Endometrioid_carcinoma_cell)
TG, FOXE1, GNRHR2, TRIP11, ISCU, NKX2-1, NDC80, PAX2 (Endostyle)
CA13, CA1, RWDD2A, CA4, NAA10 (Entorhinal_cortex)
TTLL8, SPAG6, HYDIN, CFAP221, FOXJ1, CAMSAP1 (Ependymal_epithelium)
MAGEH1, MAGED1, MECOM, NSMCE3, MAGEE1 (Ependymoma_cell)
PRTG, PRXL2C, POFUT2, LHX1, BMP8B, NKX1-2, DTX4, SLAIN1 (Epiblast)
TPI1, EIF3M, ATP8A1, MTF2, PABPC1 (Epicotyl)
EGF, JUN, CRYL1, USP1, LEPROT, KLK11 (Epidermal_cell_line)
